GO term: folic acid-containing compound biosynthetic process
Species: Xenopus tropicalis
Database: Gene Ontology annotations
Description: The chemical reactions and pathways resulting in the formation of folic acid and its derivatives.
Identifier: GO:0009396
Synonyms: folate and derivative biosynthesis; folate and derivative biosynthetic process; folate-containing compound biosynthesis; folate-containing compound biosynthetic process; folic acid and derivative biosynthesis; folic acid and derivative biosynthetic process
Parent terms: is a folic acid-containing compound metabolic process; is a modified amino acid biosynthetic process; is a pteridine-containing compound biosynthetic process
Child terms with annotated genes: tetrahydrofolate biosynthetic process (11); tetrahydrofolylpolyglutamate biosynthetic process (1)
Aspect: biological process
Evidence codes: IBA biological aspect of ancestor; IEA electronic annotation

Genes annotated directly (2):
- fpgs (folylpolyglutamate synthase): acts upstream of or within, IEA
- mthfs (5,10-methenyltetrahydrofolate synthetase (5-formyltetrahydrofolate cyclo-ligase)): involved in, IBA

Further genes annotated to more specific terms (10):
mthfd1, mthfr, mthfd1l, dhfr, mthfd2l, mthfd2, LOC100486206, shmt2, shmt1, gch1
